OMIM Gene-Disease Associations
Organism: Homo sapiens
Source: Harmonizome
Disease- or phenotype-causing gene mutations for heritable human diseases or phenotypes curated from biomedical publications

## epidermolysis bullosa of hands and feet
Genes: ITGB4

## {leprosy, susceptibility to, 5}
Genes: TLR1

## neurodegeneration with brain iron accululation 5
Genes: WDR45

## diabetes mellitus, ketosis-prone
OMIM mapping confirmed by DO. [SN]. (Human Disease Ontology, DOID_1837)
Genes: PAX4

## {alzheimer disease 18, susceptibility to}
Genes: ADAM10

## spastic paraplegia 14, autosomal recessive
Genes: SPG14

## {dyslexia, susceptibility to, 8}
Genes: DYX8

## ?charcot-marie-tooth disease, type 2r
Genes: TRIM2

## deafness, autosomal dominant 13
Genes: COL11A2

## ciliary dyskinesia, primary, 9, with or without situs inversus
Genes: DNAI2

## hypotrichosis, congenital, with juvenile macular dystrophy
Genes: CDH3

## long qt syndrome 5
Genes: KCNE1

## telangiectasia, hereditary hemorrhagic, type 5
Genes: GDF2

## cardiomyopathy, dilated, 1x
Genes: FKTN

## spermatogenic failure, x-linked, 2
Genes: TEX11

## {diabetes mellitus, insulin-dependent, 13}
Genes: IDDM13

## fatty liver, acute, of pregnancy
Genes: HADHA

## geleophysic dysplasia 2
Genes: FBN1

## deafness and myopia
Genes: SLITRK6

## tremor, hereditary essential, 4
Genes: FUS

## squamous cell carcinoma, head and neck, somatic
Genes: ING1, PTEN

## deafness, autosomal dominant 52
Genes: POU4F3

## cardiomyopathy, dilated, 1bb
Genes: DSG2

## {major affective disorder 3, early onset}
Genes: MAFD3

## episodic pain syndrome, familial, 2
Genes: SCN10A

## charcot-marie-tooth disease, recessive intermediate d
Genes: COX6A1

## glycogen storage disease 0, muscle
Genes: GYS1

## orofacial cleft-3
Genes: OFC3

## {coronary artery spasm 1, susceptibility to}
Genes: NOS3

## dyskeratosis congenita, autosomal recessive 2
Genes: NHP2

